Regulator: mmu-miR-132-3p
Species: Mus musculus
Database: RegNetwork

Targets (485):
2010003K11Rik, 2310022A10Rik, 2510039O18Rik, 2700049A03Rik, Abhd3, Acad9, Acsl4, Actb, Adam21, Adamts5, Adcy9, Adgrl4, Aebp2, Aff4, Ahsa2, Amd1, Amd2, Amfr, Anks1, Anp32a, Anxa4, Ap4e1, Apc, Appl2, Arhgap26,
Arhgap32, Arhgef10, Arhgef11, Arhgef40, Arhgef9, Arid1a, Arid1b, Arid2, Arih1, Arx, Atf2, Atp2b1, Atp6v0c, Azin1, B4galt3, Baalc, Bax, Baz1a, BC107364, Bloc1s4, Bnc2, Bnip2, Brca1, Bri3, Btaf1,
Btg2, C1galt1, C230096C10Rik, Cacna2d1, Cacnb4, Calu, Caprin1, Capza2, Cbfa2t2, Cblb, Cbll1, Cc2d1b, Ccdc42, Ccdc47, Ccng2, Ccser1, Cd164, Cdk8, Cdr2, Cebpz, Celf2, Cemip2, Cfl2, Chchd2l2, Chkb,
Cldn1, Cldn10, Cldn19, Clmn, Cnih1, Col19a1, Colq, Cracd, Cracdl, Creg2, Crk, Crtac1, Csde1, Cstf3, Ctbp1, Ctdspl, Ctdspl2, Cyp4f39, Cytl1, Daam1, Dab1, Dapp1, Dazap2, Dcc, Dcun1d3,
Ddx19b, Dedd, Desi2, Dhrs3, Dll4, Dmwd, Dnah6, Dnaja2, Dnajb5, Dnajb9, Dnajc7, Dnmt3a, Dock4, Dock7, Dpp3, Dusp9, Dynll2, Dyrk2, E330018D03Rik, Edem3, Eif1b, Eif4a2, Eif5a2, Elavl4, Elf1,
Elmod1, Elovl7, Ep300, Etnk1, Fabp5, Fam114a2, Fam117b, Fam133b, Fam167a, Fam184a, Fam76b, Fam91a1, Fbn1, Fbxl20, Fbxw11, Fezf1, Fgfr2, Fkbp2, Flicr, Flot1, Fmr1, Fnbp1l, Foxa1, Foxo3, Foxp2,
Frs2, Fubp1, Galr1, Gata2, Gcsh, Gdf5, Gigyf1, Glcci1, Gldc, Glmp, Gm4956, Gm7932, Gmfb, Gnb1, Golph3l, Gpatch2, Gpc3, Gpd2, Grm3, Gsk3a, Gtf2h1, Guf1, Gxylt2, H2az1, H3f3b,
Hao1, Hapln1, Hbegf, Hdac3, Hfm1, Hibadh, Hic2, Hmga2, Hmgxb4, Hnrnpm, Hnrnpu, Homer1, Ibtk, Icam2, Ift122, Ighmbp2, Ilrun, Ip6k2, Isl1, Itch, Itga9, Jpt1, Kcmf1, Kcna6, Kcnc1,
Kcnf1, Kcnj12, Kcnj2, Kcnk2, Kcnma1, Kcnn2, Kcnv1, Kdm5a, Kdm5b, Khdrbs3, Kif1b, Kif20b, Kif26a, Kirrel2, Klf8, Klhdc10, Klhl11, Klra5, Klra6, Krt9, Kxd1, Large1, Lemd3, Lin28b, Lin9,
Lrrfip1, Lrriq4, Lsm11, Lyn, Lzts3, Maf, Map3k12, Mapk1, Mapk8, Mapkbp1, Mapt, Mat2b, Mctp1, Mecp2, Megf11, Melk, Mepce, Mettl3, Mex3a, Mex3b, Mex3c, Mga, Mideas, Mir100hg, Mmp9,
Mppe1, Mpz, Mrps12, Mtf2, Mthfd2, Mybl1, Mycbp2, Myot, Nacc2, Ncald, Nck1, Nckipsd, Nectin3, Neil2, Nfat5, Nfib, Nfya, Nin, Nkap, Nlrp9b, Nmnat2, Nova1, Npas4, Nppb, Nrep,
Nsd3, Ntng1, Nup98, Nxnl2, Olfm1, Ophn1, Orai3, Osbpl8, Ott, Otud7b, Pacrg, Paip2, Papola, Pcdh10, Pde3a, Pde7a, Pdia6, Pea15a, Pex11b, Pfn2, Pgm5, Phf1, Phf20l1, Phka1, Pik3ip1,
Pik3r1, Plagl2, Plekha1, Plekhh3, Plpp2, Pnn, Polr1a, Pom121, Ppfibp1, Ppm1g, Ppp1r21, Ppp1r3c, Ppp2r5c, Pprc1, Pramel4, Pramel5, Prex2, Prickle2, Prkd1, Prl8a1, Prl8a9, Proser2, Prps1, Prrt2, Psma2,
Psmd12, Pspc1, Ptbp2, Pten, Pwwp2a, Pxn, Qki, Qtman, R3hdm4, Rab15, Rab6b, Rabep1, Rae1, Rap2b, Rasa1, Rasgrp3, Rassf1, Rassf3, Rb1, Rbm12, Rbm27, Rc3h2, Rdh10, Rdx, Relb,
Rfc1, Rfx3, Rfx4, Rfx7, Rgs7bp, Rnaseh2c, Rnf6, Rpl13a, Rpp25l, Rrad, Rras2, Rrm2b, Rtel1, Runx1t1, Rybp, Sall1, Samtor, Sap30l, Satb2, Scamp1, Scaper, Sccpdh, Scn1a, Scn3a, Scyl2,
Sec16a, Sec24a, Sec62, Sema4g, Sema6a, Senp7, Sephs1, Sestd1, Setd5, Setdb1, Sgk1, Sh2b1, Sh3rf1, Shh, Sirt1, Slc26a3, Slc30a6, Slc37a3, Slc6a1, Slc6a17, Slc8a1, Slit2, Sltm, Smad2, Smc1a,
Smim8, Smtn, Snrpb, Snx11, Snx18, Snx30, Sos1, Sox11, Sox5, Sox6, Spdya, Spidr, Sppl3, Spry1, Spryd4, Sptssa, Srebf1, Srgap3, Srsf1, Stk16, Sucla2, Syn2, Tab2, Taf15, Taf4,
Tamalin, Taok1, Tasp1, Tbc1d30, Tbp, Tcf7l1, Tcf7l2, Tdrd7, Tent4b, Tex264, Tgfa, Timm9, Tjap1, Tln2, Tmeff1, Tmem161b, Tmem176b, Tmtc2, Tnp2, Togaram1, Tomm7, Trib2, Trim2, Trir, Trmt11,
Trub1, Tsc22d3, Tsen34, Tshz3, Tsn, Tsnax, Tut4, Twist1, Txndc11, Uba2, Ube2d2a, Ublcp1, Uevld, Usp10, Usp9x, Vasn, Vcam1, Vmp1, Vps37d, Wscd1, Wt1, Ywhag, Zbtb17, Zbtb18, Zbtb34,
Zdhhc20, Zeb2, Zfc3h1, Zfp395, Zfp474, Zfp516, Zfp644, Zfx, Zfyve1, Znhit1
